# peptidyl-aspartic acid 3-dioxygenase activity

Organism: Canis lupus familiaris
Source: Gene Ontology annotations
Aspect: molecular function
Evidence codes: IBA biological aspect of ancestor; IEA electronic annotation

Catalysis of the reaction: protein L-aspartate + 2-oxoglutarate + O2 = protein 3-hydroxy-L-aspartate + succinate + CO2.

Genes annotated directly (2):
- ASPH (aspartate beta-hydroxylase): enables, IEA; IBA
- HIF1AN (hypoxia inducible factor 1 subunit alpha inhibitor): enables, IEA

Identifier: GO:0062101
Synonyms: peptide-aspartate beta-dioxygenase activity
Parent terms: is a 2-oxoglutarate-dependent dioxygenase activity; is a catalytic activity, acting on a protein
